Ventricular Fibrillation
Homo sapiens, Comparative Toxicogenomics Database

Identifier: MESH:D014693

Therapeutic target genes (2):
- INS (insulin): PMID 5348156
- EPO (erythropoietin): PMID 18156309

Marker or mechanism genes (4):
- KCNE2 (potassium voltage-gated channel subfamily E regulatory subunit 2): PMID 10219239
- SCN10A (sodium voltage-gated channel alpha subunit 10): PMID 20062061
- KCNJ8 (potassium inwardly rectifying channel subfamily J member 8): PMID 19120683
- PLAU (plasminogen activator, urokinase): PMID 9083243
